chemical compound accumulation: increased (acetic acid)
Saccharomyces cerevisiae S288C, Saccharomyces Genome Database phenotype annotations

Parent terms: is a chemical compound accumulation: increased

Genes whose perturbation gives this phenotype (2):
- FPS1 (Fps1p): null, systematic mutation set, low pH (ph 4.5) PMID:17620418
- ATG16 (Atg16p): null, classical genetics, acetic acid accumulates earlier (day 2) and to higher concentrations (~11 mM by day 5) compared to w PMID:20421943
